Organism: Danio rerio
Source: Alliance of Genome Resources disease annotations
Evidence codes: IEA electronic annotation

Associated genes (2):
- otofa (otoferlin a): implicated via orthology, IEA based on OTOF (Hsa), Otof (Mmu)
- otofb (otoferlin b): implicated via orthology, IEA based on OTOF (Hsa), Otof (Mmu)

Disease: autosomal recessive nonsyndromic deafness 9
An autosomal recessive nonsyndromic deafness that is characterized by prelingual onset with usually severe to profound, stable hearing loss and has material basis in mutation in the OTOF gene on chromosome 2p23.
Identifier: DOID:0110535
Synonyms: AUDITORY NEUROPATHY SPECTRUM DISORDER; autosomal recessive deafness 9; AUTOSOMAL RECESSIVE NONSYNDROMIC HEARING LOSS 9; DFNB9; NEUROSENSORY NONSYNDROMIC RECESSIVE DEAFNESS 9; NRSD9
Parent terms: is a autosomal recessive nonsyndromic deafness; is a Auditory Neuropathy
